Thymus-naive b cell
Homo sapiens, Harmonizome dataset Tabula Sapiens Gene-Cell Associations

naive b cell from thymus associated with CL_0000788 (Tabula Sapiens)

Set type: cell type
Association: gene-cell type associations by differential expression of gene across cell types
Measurement: gene expression by RNA-seq

Genes (100):
- BACH2 (BACH transcriptional regulator 2)
- CD72 (CD72 molecule)
- SYCP3 (synaptonemal complex protein 3)
- ZCCHC18 (zinc finger CCHC-type containing 18)
- BTBD18 (BTB domain containing 18)
- ZNF318 (zinc finger protein 318)
- SCN2A (sodium voltage-gated channel alpha subunit 2)
- STAG3 (STAG3 cohesin complex component)
- COL19A1 (collagen type XIX alpha 1 chain)
- TREML2 (triggering receptor expressed on myeloid cells like 2)
- ICOSLG (inducible T cell costimulator ligand)
- TAPT1 (transmembrane anterior posterior transformation 1)
- CIITA (class II major histocompatibility complex transactivator)
- GCNT7 (glucosaminyl (N-acetyl) transferase family member 7)
- AFF3 (ALF transcription elongation factor 3)
- CD79B (CD79b molecule)
- IL4R (interleukin 4 receptor)
- SPDYE3 (speedy/RINGO cell cycle regulator family member E3)
- BTLA (B and T lymphocyte associated)
- TTC24 (tetratricopeptide repeat domain 24)
- NPIPB8 (nuclear pore complex interacting protein family member B8)
- SOX30 (SRY-box transcription factor 30)
- ITPR1 (inositol 1,4,5-trisphosphate receptor type 1)
- BCL11A (BCL11 transcription factor A)
- MICAL3 (microtubule associated monooxygenase, calponin and LIM domain containing 3)
- PARP15 (poly(ADP-ribose) polymerase family member 15)
- FAM53B (family with sequence similarity 53 member B)
- SP140L (SP140 like nuclear body protein)
- CDCA7L (cell division cycle associated 7 like)
- SCN3A (sodium voltage-gated channel alpha subunit 3)
- PLEKHA2 (pleckstrin homology domain containing A2)
- TP53INP1 (tumor protein p53 inducible nuclear protein 1)
- LHX4 (LIM homeobox 4)
- ZNF107 (zinc finger protein 107)
- ANKRD44 (ankyrin repeat domain 44)
- NETO1 (neuropilin and tolloid like 1)
- ZNF439 (zinc finger protein 439)
- DGKD (diacylglycerol kinase delta)
- QSOX2 (quiescin sulfhydryl oxidase 2)
- KHDRBS2 (KH RNA binding domain containing, signal transduction associated 2)
- CCDC62 (coiled-coil domain containing 62)
- TLE1 (TLE family member 1, transcriptional corepressor)
- ZNF92 (zinc finger protein 92)
- SP100 (SP100 nuclear body protein)
- SPDYE16 (speedy/RINGO cell cycle regulator family member E16)
- TRAF5 (TNF receptor associated factor 5)
- GSAP (gamma-secretase activating protein)
- ASB14 (ankyrin repeat and SOCS box containing 14)
- STX7 (syntaxin 7)
- GPR22 (G protein-coupled receptor 22)
- HVCN1 (hydrogen voltage gated channel 1)
- RALGPS2 (Ral GEF with PH domain and SH3 binding motif 2)
- SPDYE1 (speedy/RINGO cell cycle regulator family member E1)
- L3MBTL3 (L3MBTL histone methyl-lysine binding protein 3)
- MDM4 (MDM4 regulator of p53)
- ZCCHC7 (zinc finger CCHC-type containing 7)
- FMR1NB (FMR1 neighbor)
- TAS2R31 (taste 2 receptor member 31)
- TRIM22 (tripartite motif containing 22)
- DNAJB7 (DnaJ heat shock protein family (Hsp40) member B7)
- MATN1 (matrilin 1)
- CD22 (CD22 molecule)
- GNG7 (G protein subunit gamma 7)
- FCMR (Fc mu receptor)
- SLC6A16 (solute carrier family 6 member 16)
- RCSD1 (RCSD domain containing 1)
- IFNK (interferon kappa)
- PTTG2 (pituitary tumor-transforming 2)
- CD37 (CD37 molecule)
- FCER2 (Fc epsilon receptor II)
- ARRDC2 (arrestin domain containing 2)
- PKD2L2 (polycystin 2 like 2, transient receptor potential cation channel)
- ORAI2 (ORAI calcium release-activated calcium modulator 2)
- TCOF1 (treacle ribosome biogenesis factor 1)
- CLEC2D (C-type lectin domain family 2 member D)
- FCHSD2 (FCH and double SH3 domains 2)
- TNFRSF13C (TNF receptor superfamily member 13C)
- ZNF669 (zinc finger protein 669)
- CEPT1 (choline/ethanolamine phosphotransferase 1)
- ZNF736 (zinc finger protein 736)
- CNTNAP2 (contactin associated protein 2)
- SNX22 (sorting nexin 22)
- LINGO3 (leucine rich repeat and Ig domain containing 3)
- PAX5 (paired box 5)
- IL12A (interleukin 12A)
- ZNF441 (zinc finger protein 441)
- ADAM28 (ADAM metallopeptidase domain 28)
- CLEC17A (C-type lectin domain containing 17A)
- HSF5 (heat shock transcription factor 5)
- ATF7IP (activating transcription factor 7 interacting protein)
- ADAM19 (ADAM metallopeptidase domain 19)
- BCL7A (BAF chromatin remodeling complex subunit BCL7A)
- SPPL2B (signal peptide peptidase like 2B)
- SESN1 (sestrin 1)
- TAS2R46 (taste 2 receptor member 46)
- KCNC1 (potassium voltage-gated channel subfamily C member 1)
- SLC9A7 (solute carrier family 9 member A7)
- SPATA21 (spermatogenesis associated 21)
- KCNMB3 (potassium calcium-activated channel subfamily M regulatory beta subunit 3)
- ZBED5 (zinc finger BED-type containing 5)
